Organism: Homo sapiens
Source: MSigDB 2026.2.Hs, GO biological process

Members (65):
ADAM19 ADGRG6 ANG APELA ASCL2 BIRC6 BMP5 BMP7 BSG CASP8 CITED1 CUL7 DCAF13 E2F7 E2F8 EOMES FBN2 FGFR2 GCM1 GGNBP2 GHRL GHSR HAND1 HES1 HEY1
HEY2 IGF2 ITGB8 LEP MIR16-1 MME NDP NDRG3 NODAL PARP1 PARP2 PDGFB PEG10 PHLDA2 PKD1 PKD2 PLAC1 PLK4 PPARD PPARG PRNP PTK2 PTN RBPJ RTL1
SOD1 SOX15 SPP1 STC1 STC2 STOX2 TAF10 TCF23 TEX19 TFEB TMED2 TPPP3 VDR WNT7B ZNF568

Gene set: GOBP_PLACENTA_DEVELOPMENT
placenta development
Exact source: GO:0001890
